Organism: Rattus norvegicus
Source: miEAA, miRTarBase mature

microRNAs (1):
rno-miR-143-3p

microRNA set: Mapk7
